Organism: Drosophila melanogaster
Source: Gene Ontology annotations
Aspect: biological process
Evidence codes: IEA electronic annotation; IMP mutant phenotype

Genes annotated directly (3):
- Ten-m (Tenascin major): involved in, IMP PMID:22426000; IEA
- Ten-a (Tenascin accessory): involved in, IMP PMID:22426000; IEA
- Fur1 (Furin 1): involved in, IMP PMID:25723514; IEA

Further genes annotated to more specific terms (6):
- Nlg1 (Neuroligin 1)
- Nlg2 (Neuroligin 2)
- Nlg3 (Neuroligin 3)
- Nlg4 (Neuroligin 4)
- Nrx-1 (Neurexin 1)
- Nrx-IV (Neurexin IV)

GO term: presynaptic membrane organization
A process which results in the assembly, arrangement of constituent parts, or disassembly of a presynaptic membrane, including any proteins associated with the membrane, but excluding other cellular components. A presynaptic membrane is a specialized area of membrane of the axon terminal that faces the plasma membrane of the neuron or muscle fiber with which the axon terminal establishes a synaptic junction.
Identifier: GO:0097090
Synonyms: pre-synaptic membrane organization; presynaptic membrane organisation
Parent terms: is a membrane organization; part of synapse organization
Child terms with annotated genes: presynaptic membrane assembly (6)
